Norovirus Hu/GII-4/CGMH08/2006/TW major viral capsid protein (gene: VP1)
Homo sapiens, Enrichr library Virus-Host PPI P-HIPSTer 2020

Set type: human proteins that interact, or are predicted to interact, with a virus or viral protein
Resource: http://phipster.org/

Genes (56):
- EP300 (EP300 lysine acetyltransferase)
- LILRB1 (leukocyte immunoglobulin like receptor B1)
- KIR3DS1 (killer cell immunoglobulin like receptor, three Ig domains and short cytoplasmic tail 1)
- VCAM1 (vascular cell adhesion molecule 1)
- HSPA5 (heat shock protein family A (Hsp70) member 5)
- SRC (SRC proto-oncogene, non-receptor tyrosine kinase)
- SQSTM1 (sequestosome 1)
- ATM (ATM serine/threonine kinase)
- GRB2 (growth factor receptor bound protein 2)
- LGALS1 (galectin 1)
- CD8A (CD8 subunit alpha)
- STAT1 (signal transducer and activator of transcription 1)
- THBS1 (thrombospondin 1)
- GRK2 (G protein-coupled receptor kinase 2)
- BRCA1 (BRCA1 DNA repair associated)
- ERBB2 (erb-b2 receptor tyrosine kinase 2)
- IGSF8 (immunoglobulin superfamily member 8)
- B2M (beta-2-microglobulin)
- EZR (ezrin)
- APP (amyloid beta precursor protein)
- MSN (moesin)
- ERBB3 (erb-b2 receptor tyrosine kinase 3)
- PIK3R1 (phosphoinositide-3-kinase regulatory subunit 1)
- SFN (stratifin)
- LILRB2 (leukocyte immunoglobulin like receptor B2)
- SUMO2 (small ubiquitin like modifier 2)
- TARS1 (threonyl-tRNA synthetase 1)
- RELA (RELA proto-oncogene, NF-kB subunit)
- YWHAZ (tyrosine 3-monooxygenase/tryptophan 5-monooxygenase activation protein zeta)
- CTNNB1 (catenin beta 1)
- CDK2 (cyclin dependent kinase 2)
- YWHAB (tyrosine 3-monooxygenase/tryptophan 5-monooxygenase activation protein beta)
- YWHAH (tyrosine 3-monooxygenase/tryptophan 5-monooxygenase activation protein eta)
- ENO1 (enolase 1)
- SUMO1 (small ubiquitin like modifier 1)
- HLA-A (major histocompatibility complex, class I, A)
- UBD (ubiquitin like modifier D)
- ARHGEF4 (Rho guanine nucleotide exchange factor 4)
- NPM1 (nucleophosmin 1)
- TERF2 (telomeric repeat binding factor 2)
- FN1 (fibronectin 1)
- TERF1 (telomeric repeat binding factor 1)
- YWHAQ (tyrosine 3-monooxygenase/tryptophan 5-monooxygenase activation protein theta)
- CSNK2A1 (casein kinase 2 alpha 1)
- UBC (ubiquitin C)
- NFKB1 (nuclear factor kappa B subunit 1)
- TRIB3 (tribbles pseudokinase 3)
- YWHAG (tyrosine 3-monooxygenase/tryptophan 5-monooxygenase activation protein gamma)
- TRIM21 (tripartite motif containing 21)
- STAT3 (signal transducer and activator of transcription 3)
- AP2A1 (adaptor related protein complex 2 subunit alpha 1)
- EGFR (epidermal growth factor receptor)
- PSMB6 (proteasome 20S subunit beta 6)
- ITGA4 (integrin subunit alpha 4)
- PSMB9 (proteasome 20S subunit beta 9)
- YWHAE (tyrosine 3-monooxygenase/tryptophan 5-monooxygenase activation protein epsilon)
